Organism: Homo sapiens
Source: ChEA3, GTEx co-expression library
Content: the 300 genes whose expression follows the factor's most closely across GTEx samples

Co-expressed genes (300):
RASGRP4, PEAK3, FUT7, SPI1, S1PR4, NLRP12, HCK, NFE2, NCF4, SIGLEC9, FPR1, RGS19, LILRB3, SLC12A9, ARL11, TNFRSF10C, TREML2, SELPLG, OSCAR, IGSF6, C19orf38, LILRA2, ALPL, IFITM2, RARA-AS1,
PELATON, TIPE2, SIRPB2, DOK3, CSF2RA, FRAT2, SIGLEC5, VSIR, LILRA6, B9D2, FRAT1, IL17RA, ARHGDIB, GPSM3, NLRC4, FGR, C16orf54, GPR141, TYROBP, FCER1G, HRH2, C3orf86P, CEACAM4, TBXAS1, NCF4-AS1,
NCF2, MYO1F, CD300LF, DHRS13, CFP, FCGR1BP, FLOT2, SHKBP1, CXCR1, MSRB1, PPM1M, PIK3CD-AS1, SIRPB1, NFAM1, ST20, ZDHHC18, LINC00937, GLT1D1, TLR1, FCGR2A, ALOX5, ADGRE2, FPR2, BIN2, RHOG,
LRRC25, RGL4, CLEC4A, PSTPIP1, CYTH4, MXD3, GMFG, PGS1, ICAM3, TLR8, IMPDH1, ARRB2, AP5B1, LINC02285, VAV1, WAS, PTAFR, QTGAL, ALOX5AP, C5AR2, NAIP, XKR8, CKLF, ABTB1, FGD3,
PIRAT1, AGTRAP, CSF3R, CST7, GMIP, FFAR2, SIGLEC7, SLC22A4, XPO6, P2RY13, RIN3, APBB1IP, NCF1B, HCG27, LILRA5, LILRA1, VIM-AS1, APOBEC3A, H3-3A, TLR5, PIK3CG, AQP9, IL18RAP, JAML, GRK6,
MEFV, BST1, PYGL, CLEC4E, SIGLEC14, RPS6KA1, C1orf162, ADGRG3, GAPT, TREML3P, KCNE1, S100Z, SENCR, NFE4, ITGAM, LINC00528, MYD88, TSEN34, APOBR, CYBC1, HK3, MCEMP1, SECTM1, CIDEB, PLBD1,
STXBP2, USB1, REM2, NCF1C, PRAM1, KCNE3, SELL, LINC01270, SNX20, FAM157A, ADAM8, DYSF, CXCR2, DPEP2, HCLS1, SOWAHD, PROK2, LST1, JAK3, IL10RB, FCGR1A, MILR1, CEACAM21, TNFSF13B, CDA,
VASP, C3orf62, CPPED1, GP9, EVI2B, RNF149, ARHGAP9, RGS18, CD300C, GCA, HBB, KCNH7, CARD8-AS1, SLA, ZNF746, SLC12A5-AS1, ARHGAP25, CLEC4D, PYCARD, CD33, NHSL2, BASP1-AS1, AOAH-IT1, PTCRA, PLXNC1,
SMAP2, CEACAM3, RIPOR2, CSF2RB, ITGB2, C5orf67, LY6G6F, CR1, RAB43, LPAR2, LINC01506, IGFLR1, TMEM71, TNFSF8, LINC01271, COTL1, AQP10, ADGRE1, MNDA, TPK1, TLR6, ITGAX, ZNF319, NCF1, PADI4,
CYBA, NME8, VSTM1, CCNJL, LILRB2, STX10, CATIP-AS1, SLC9A8, HAUS4, CD53, ADGRE3, MMP25, GLIPR2, GPR84, LITAF, LAPTM5, LAT2, HLA-C, CCR2, THEMIS2, SLC19A1, PILRA, TUBB1, NPL, MAPK14,
NMI, LINC00243, GPR132, UBXN2B, HBA2, FERMT3, CCR1, LINC01907, LINC00593, SEMA4A, SLC31A2, AOAH, BORCS8, PSMB8-AS1, FADD, TLR2, BMX, TALDO1, YIPF1, TLR9, FFAR3, CORO1A, TRIM21, MCTP2, MBOAT7,
LCP1, UNC13D, LINC01410, LINC02288, STX11, FYB1, ARHGAP30, TREM1, RAC2, SPATA1, NCR1, GPR65, LRFN1, TMEM91, CARD16, CASP5, ZNF230, CYB5R4, EFHD2, PPP1R3D, FES, MKNK1-AS1, CCND3, ST8SIA4, LYN

Transcription factor: ZNF467 (zinc finger protein 467)
